Gene set: UKE-1
Species: Homo sapiens
Database: Harmonizome dataset Klijn et al., Nat. Biotechnol., 2015 Cell Line Gene Expression Profiles
Description: Acute myeloid leukemia cell line. (BRENDA Tissue and Enzyme Source Ontology, BTO_0004765)
Set type: cell line
Association: gene-cell line associations by differential expression of gene across cell lines
Measurement: gene expression by RNA-seq

High expression (1488):
CCDC175 SHANK3 CSF1R CASS4 FGD5 PDE6G EXOC3L1 LTB4R2 LOC100506606 MAP4K2 UBXN11 ADCY4 ARHGEF6 MATK RELT FAR2 SUFU MAGIX DIPK1B FERMT3 CIDEB RASGRP4 NRIP1 MLLT3 CCDC71
ARAP1-AS2 KLHL3 SIPA1 FHL3 CFAP210 NBEAL2 LOC439994 ATP13A2 MPL NRXN2 CAPN11 VASH1 PPM1F INKA1 ARRB2 GAB3 ACOT11 MEX3B PLCB2 POLE GSN ARAP1 LOC100293704 STOM ARHGEF1
ZNF792 GRIK5 TIPE1 BAIAP2-DT ITGA9 LOC100286925 ARHGAP9 GHRL NLRX1 KLRG1 BGLAP MYLK2 CLHC1 TCEANC2 MPI MED12 NRGN SNAI3 ACCS MEIS1 MCM5 HERC1 FAM43A PLCH1 GPX1
SYNGAP1 ALG1L2 TBKBP1 TMEM91 NYNRIN TRIM8 GPSM3 SRSF5 TSNARE1 WAS PLCXD1 LOC100289511 CARD8 TGFBRAP1 SH2D3C RNF166 KCNJ5-AS1 AUNIP DGKZ ACAP1 TMC8 INAFM2 DNMT3B BIN1 UPB1
GNA15 ESAM GNAI2 C9orf43 TBC1D10C HNRNPAB RIN3 ETV3L RGS19 UBA7 BRPF1 IER2 MAP1S CD99P1 APOBR RFLNB NUTM2A-AS1 C8orf44 FAM151A CARD8-AS1 SLC2A5 MIR4442 D2HGDH RPL13A VSIR
LOC283788 SLC37A1 CEP68 CCDC88B ZNF467 RAB27B TAPT1-AS1 SCARF1 STAB1 GMFG TGFB1 ARHGDIB CDH26 LYL1 TRIM27 SH3BP1 ZNF70 UROD OSGEP LRBA SCRN2 NLRC3 MACROH2A1 ERICH1 FMNL3
STON2 ZFAND2B PRSS36 SNRK TAOK3 MPP1 EGFL7 XPNPEP1 COL2A1 ITGAM MIDEAS ZBTB34 GSDMD LTB4R SLA2 RGL4 CELF6 LOC730183 SEC31B ANP32A-IT1 AGAP2 DEF6 ADCY7 PFKL NDRG2
AKAP19 MYO1F DOK1 STK10 TAPT1 MAP3K11 CFP IL16 LAMTOR1 MPIG6B SMPD5 TBC1D15 HNRNPA0 POFUT3 DEAF1 SSBP4 FOXD2-AS1 SLC39A3 MAPKAPK3 EOLA1-DT PCDH12 RPS9 PTPRCAP ETV6 DELE1
CC2D2B SNHG19 TMC6 PRMT2IP PRX MIR1292 PFN1 DCAF4L1 STAT5A LYN UBE2F LYG2 IFTAP CDS2 TTLL3 PEAR1 LGALS9 EXD3 DLGAP3 GHRLOS CHCHD7 NHEJ1 SPIN2B RPL13 REX1BD
ABCC1 PPCDC LOC283922 CCNY MFNG SNRPA MIR636 DENND3 ITGA2B PDE7A SATB1 RNF8 TPST2 NRM NFATC3 PAQR6 ZKSCAN8P1 LINC00115 PLAG1 RPS12 LINC00921 LOC100653137 RAVER2 CDT1 VAMP8
CARD9 AMPD2 ARFGAP2 TEC TFAP2E CKB ZNF321P CDH23 PMF1-BGLAP GATA2 KLF16 PSTPIP1 LINC01011 ARHGAP27 SLC19A1 ZNF710 GP6 RBM15 ARRB1 LDB1 CARD19 CTDSP1 STXBP5-AS1 CNST MIR4453
PTK2B TWF2 ARHGAP4 LOC344967 FCER1G MFSD11 ZCCHC3 ICAM3 SCAMP1-AS1 KIF9 HCST ZC3H4 SMAD7 C19orf38 CXXC5 HDAC5 CTSW MAPK12 STXBP5 HOXA-AS3 SFXN2 TTN-AS1 ENG RBPMS MCM2
LOC100505771 IKBKE ANP32B SNORD94 SH3BP2 LINC00539 PARVB INPP5B JAK3 ATP2A3 NAGA RGS14 PPP1R18 R3HDM4 NR6A1 DCAF15 B3GNT5 RAB37 ORAI1 IQGAP2 ZNF816-ZNF321P NAALAD2 SMYD3 CSRNP1 NAA80
PAQR8 LINC01023 PHF19 PTPRE ARMH1 EOLA2-DT TRPM2 FXN DENND6B SMARCA5-AS1 MAML3 DLG4 VPS51 CRPPA RPL3 APEX1 ARMC5 LINC00963 VASP C1RL-AS1 PKN1 ZNF852 GRK2 DGLUCY MRI1
HERC2P10 GPATCH2L SMAD6 GP1BA LOC100507520 NCKIPSD NFKBIE COMMD3 MSN LOC100506321 ZNF414 RAC2 RAB3IL1 GMEB1 LINC00938 ZNF670 JRK IL17RE PSMG4 AKNA BMP2K RNF168 TEX10 PLB1 RPS6KA1
USP24 LOC100130548 ASH2L MIR4745 FTH1P3 LOC642361 FBXL9P HPSE ARL6IP4 MIR17HG SYNE3 NFE2 PTGS1 IRAG1 PYCARD-AS1 PRO0611 LTC4S RFX1 TEP1 ITGAX LOC100506804 RAG2 SYTL1 SNORD35B RSRP1
ITGB2 TYMSOS MASP2 SNORA50C PPIP5K2 PSD4 DNAH1 SNORA51 ZNF213-AS1 FAM110A DUT C1orf162 FHOD1 SH2D2A FBXW9 LOC646778 USP20 ADORA2A RHOG MCM4 LOC100132731 SNORD87 CDK9 LOC100507656 CATSPERZ
MIR1226 LRRC70 MCPH1 ZNF385A NOL4L NAA38 PTPN7 PNP WHAMMP1 PRICKLE4 CORO7-PAM16 NUDT3 FES MIR1306 ARHGAP45 HHEX TTC7B ABHD17A PHKA2-AS1 CD37 ACSS1 SNORD10 THEMIS2 LOC90834 CPSF1
CORO7 JAGN1 CNPY3 B3GNT2 TNK2-AS1 MRPL54 HMBOX1 PPP6R1 NOTCH1 CISH TFDP2 ARHGEF3 MAX ADGRV1 GAMT SEMA4D SESN1 LOC100507412 RASIP1 SNORA3B KCNAB2 PRR29 SNHG4 TSHZ1 GABPB1-AS1
ATG16L2 PTP4A3 ATXN7L3 MIR3934 COMMD3-BMI1 TTC31 MIR4722 PNISR RNF220 PYCARD PDLIM2 TMEM217 SNORA67 ANGPT2 STARD5 TIGD1 PIGY SYTL4 NCKAP1L MAPKBP1 SUSD6 BMI1 TNFSF4 FRAT1 PHKA2
NHLRC4 XPO7 PRKD2 MYO15B INO80C SLC4A1 LOC100507634 LOC100287837 LIAT1 CCDC162P MCM3 PARP10 NCF2 SNORD34 EMID1 PLK3 OPRL1 IKBKE-AS1 LINC01089 GMPR DYNLT2 SNORD20 INTS6-AS1 FAM78A TMEM143
MAT2A FLJ44635 NFKBID TRABD AKIP1 SNORD83B SSBP3 CCDC28B EVL TOE1 ADGRA2 HNRNPA1 TRIM21 ZNF460 ID2 CTDSP2 ACTR2 CDIP1 GNAQ HELZ C1orf54 XKR8 ANGPTL6 DCK DAZAP1
MTMR14 PTCH2 LHX4 NIPSNAP3B POLD1 TMEM150C EAF2 LOC100132356 CCDC7 AKAP7 RILPL2 CNPPD1 ELF4 TTN SAMD14 DUSP7 SIGLEC10 TRAF3IP3 SLC7A5P2 DAPK2 ADPRM LOC100287015 ANKMY1 IFITM2 GFOD1
PDE6B RUFY1 PIM3 RPL28 MIR939 EEF2 MIR4315-2 FBXL19 NMI FMNL1 NAPRT CORO1A JUND SNORD45B RASSF1 GPT COMMD7 CHD4 LIG1 PALD1 MMRN2 VPS8 ANKRD36B RBP5 CD4
KAT6A DIAPH1 SCAMP2 INVS TLNRD1 MAST4 ACE LINC00987 SNORD36B MYO18A CCDC12 TAS2R19 SEPTIN6 PRPF8 HYAL3 RASAL2-AS1 RECK PTRHD1 KDM8 INO80D STK40 FKBP5 DDX28 ARMC2 STAC3
SNORA48 MADD ZRANB2 PAN3-AS1 ZNRF1 LINC00852 UCN SPAG7 AGPAT5 SNORD83A PRR5L MFAP3L HDAC8 LBX2 ASH1L-AS1 SNORD54 LOC286367 ACP4 MRTFA SEC24B-AS1 MAN2C1 CHIC2 JPH4 LOC100508329 TMCC1-DT
SMARCA2 SNX3 MIR4687 DDAH2 CACNA1C ELP3 PIM1 SLC66A2 ENO1 WRNIP1 GABPB1-IT1 PHACTR1 TBXAS1 UBASH3B MZT2B LOC653712 FNBP1 SNORD68 MUM1 GPR135 TMEM65 ADCY10P1 P2RY11 RTCA-AS1 HSPA6
RPS4X SERPINF2 STARD9 MNT GLI4 PFKFB4 SLC71A3P RILP SNORD60 ALG13 C10orf95 ADORA2A-AS1 LOC155060 SCAMP5 C1RL KIF28P JMJD1C-AS1 VPS13A-AS1 ZMYM3 SPOCK2 DHFR MZF1 DAPK1 ABRACL SLC24A1
GATD3 PRR5 UBE2F-SCLY STING1 LOC100507373 MZT2A LENG8 MIR4701 ZNF638-IT1 PKN3 GTF3C5 KDM5C ANKRD46 AKR1A1 ZRANB2-AS1 PLCB4 PRKCH WDR11 EML3 YJU2 LIMD2 ZFP36L2 LOC100128361 SLC25A6 TPGS1
MTFP1 SLC12A6 LOC100506276 LOC644656 EEF1A1 FGD3 C11orf16 LEPROTL1 KBTBD3 ZMIZ1 BLOC1S4 MOB1B MUSTN1 LYRM9 MTHFD2L HNRNPM TMPPE SLFNL1-AS1 CCND3 KANK3 PSMB10 ITGAL LILRB3 AGAP2-AS1 RBFOX3
THUMPD3-AS1 LOC646719 EPB41L4A-AS1 SLC16A8 CPSF6 ULK3 IKBKB FBXO15 NME9 RALGDS GNG7 KIF26B RNF44 PRKDC DOCK11 MED16 PNN CACTIN-AS1 STAT5B RPS28 LDLRAD4 FAM86HP ASMTL-AS1 RPL10A GJC2
TXK TRIR CCER2 PIK3CD MIR4453HG MARCHF1 AFF1 RBM10 CBX2 MIR4707 SNORA62 SNORA10 ITIH4 MIR106B CD164 GAD1 TTC28-AS1 SERPINB1 ARL2 ARHGEF17 KIF9-AS1 KATNB1 ROBO3 NIPSNAP3A SNORA17A
ZFAT ZSCAN16-AS1 CARMIL2 PTPN6 DYRK1A CHTF8 PISD TET3 LOC100049716 MIR761 SPIN4 RAD9B MIF-AS1 ARHGEF2 BNIP3L KDM2B AKR7A2 PLXND1 SNORA52 SRSF10 GAS6-AS1 MACROD1 PRPF19 MIF ZNF785
HSD17B11 C2orf68 KLF10 SNHG29 LAT2 HK2 NEURL1B PELI2 SNORA17B LOC100129104 RELL2 RAP1B PRPF40B MYB MIR1181 CCNG1 PCYOX1L MARK4 DNAJC1 MED12L BCKDHA SIGIRR BTBD19 PTENP1 SNORD32A
PPAN-P2RY11 LOC389906 ITGB1BP2 ZNF524 NT5M COL11A2 ABHD14B KRABD2 SH3BGRL EPC2 HEXD SNORD45A PTGR3 PFAS IGFBP2 DOHH TPT1 CSK TNNT1 ARHGAP30 CSTF2T C12orf76 ZBTB48 DUSP28 ANKRD36C
DENND4B ANGEL1 PI4KA SWSAP1 SNORD33 ABRAXAS1 TNFRSF10C TZMP1 SNORD104 SCARNA27 RPP38-DT PDE4D LZTS2 WASF1 CCDC157 TET2 TMED8 SELPLG LOC643072 LIMD1 STIMATE-MUSTN1 TSNAXIP1 LIMS1 ZNF628 RPL29
SCMH1 FBXL15 ARHGAP27P1 SP2 SNAP23 AKAP13 NEK9 PTPRB EXOC6 TMEM86B PCNA-AS1 LOC100129484 WDR18 SERINC4 KSR1 TEX22 CSNK1G2 LOC100129216 DNASE1 SNORD30 LINC01144 TACC3 ZNF512 PCBP1-AS1 SNHG6
DISC1 ABHD8 EGF DCTN6 KDM4B EEF1B2 SNHG3 MAU2 SEMA3G CCAR2 LY6E LTB DEPDC5 CDCA7 MDN1 NCOA4 LAPTM5 WASH2P PTDSS1 ITPR1 DOT1L SMG1P1 RPS20 PKD1P1 ZNF407
STBD1 NCBP2AS2 DUSP2 HGSNAT CROCC CABIN1 GOLGA8A ZNF121 RPS6KL1 RPL37A DOC2A MIR7-1 ZNF395 BCR TMEM164 FAM91A1 RPL30 C19orf73 FAM162A LOC100270804 CYBA STK26 CCDC102A TRPS1 MIR1254-1
PLCG2 GPR162 WASF2 UBALD1 PGBD4 ZFTRAF1 MIR1281 EPB41 ATP6V0A2 OBSL1 BRF1 AGER CCDC106 LOC100506459 LOC100288123 TRIM28 NFATC4 CHAF1A DNM1P35 SNORD59A PCED1A DOK4 CD79A TMEM94 RAD51-AS1
ZNF169 POLR2E ZNF764 B9D2 SLC45A3 NOP53 ZNF784 ACSF3 H3-3A OGFOD2 SAPCD1 DRC12 ABCB7 MIR548D1 MEGF6 MIR548AA1 HIC2 IMP3 CPNE2 SRP54-AS1 MSH5 HIRIP3 FOXD2 SNORD38A CHD3
GOLGA8B CD72 LHX4-AS1 PIH1D1 SAXO4 SPNS2 SCAND1 NARF-IT1 RPLP1 SNHG7 ZNF445 TRIM65 TMC2 UBE2Q2P1 PABPC1 NSUN6 MED28 MIR641 ICAM5 ZFAT-AS1 EIF4EBP1 DDX17 SPIN2A RASGRP3 ESYT1
SOCS1 POMK ARGLU1 METTL26 PPAN BBC3 SPTLC2 GIGYF2 SRRM2 ZNF619 BLMH LIMD1-AS1 PABPN1 SNORD95 HCG11 SNORD22 CEBPA ZNF726 MAPKAPK2 ARAP3 NME4 SPEN-AS1 PGLS RAD51D DMAC2
SNORD35A CNTRL INTS6L LPAR5 MSH5-SAPCD1 MIR4695 CRBN SLC9B2 CACHD1 EIF3L LOC729088 SLC7A5P1 CLN6 MATCAP1 ZNF496 FBXO41 LOC729162 MAPK8IP3 RNPC3 LRRC37A4P DCAF12 MIR1909 FADS2 PPP1R13B PRR22
SNORA75 PNPLA7 APOBEC3D GUSBP4 PMF1 SNORA64 MIR4746 ARRDC2 RAB11B-AS1 SNORD2 TAB1 HERC2 SNORD139 SCML2 SLC16A13 MYO1G MIR4517 ADCY6 KLHDC3 ZBTB37 KTN1-AS1 ZNF124 TNFSF13 H2AC20 DICER1
HNRNPF ARHGAP19-SLIT1 GOLGA6L5P IL6R ACKR2 RN7SL2 TMEM106A ZNF747 KCTD12 ID1 MTURN TAMALIN RBM5-AS1 LINC00339 NSMAF CES3 VAMP1 CAPN15 LTA4H CHD1L SPACA9 DGAT1 FARSA PITPNM2 EIF3E
SEMA3F-AS1 SNORD37 LUC7L3 CAMKK1 C1QTNF12 BCL2L2-PABPN1 NR1H3 MBNL1 ZNF787 LOC285819 LOC100507316 HSD17B1 ZNF668 MRPL23 LRRC8B RNY5 C3orf62 CCDC62 TOMM40L RGS10 ASPRV1 TTC23L TLE4 LY6G5C LOC100133039
CNOT6L NUDT18 FBXW4P1 LOC100506538 ADHFE1 NFATC1 ABT1 KDM6A ARPC4-TTLL3 PTBP1 C16orf86 SNHG20 GCOM1 RIPK2 ANKRD44 GRIN3B C19orf48P LOC100133315 CLASRP SNHG9 ITSN2 GRAMD1A TMEM109 ABHD17B PLA2G6
EIF3J-DT EIF4B LRRC24 MKNK1-AS1 ZFTA POLR3D REL CRYGS SLC2A9 PPP1R9B HERC2P9 FUBP1 PYCR2 LOC100129215 MRPL1 SREBF2 CAPZB AMY2B TIAM2 FAM47E-STBD1 MACF1 SAMD10 SPIDR GEMIN2P2 PPP5D1P
SLC25A37 ZNF573 MYCBP2 ZNF574 SNORD31 FAM229A NDUFAF3 PSTPIP2 SNORD29 SDHAF1 AKAP8 TSPOAP1-AS1 MIR3618 TCERG1 FCGRT HPS1 TNFRSF1B DNAJC17 ST6GALNAC6 PHYKPL ARID1B PLEKHO2 EWSR1 ZEB1-AS1 ENOSF1
PNKD SEPSECS-DT PCCA TBC1D22A LIN7B LOC100130172 NFYC-AS1 KLHL10 RAVER1 EPS15 UBXN8 DNAJC9 JAM3 ABHD16A ZBED4 MGRN1 TREX1 SSBP2 SAP25 SNORD73A SRSF7 COX7A1 TAS2R68P ZNF551 VIPR1
PSMD6-AS2 ARID5A SACM1L RASSF5 SNORA13 JAK2 SEPTIN1 HESX1 LINC00933 YOD1 REC8 SCART1 KIF2A ARMC6 C6orf163 GATAD2A BTBD18 NSMCE3 GRK6 TMEM69 SLC15A2 RPS29 TBC1D2B EPC1 SNORD26
KASH5 C11orf71 PSKH1 STX7 GNMT NUP210 GTPBP8 LINC01521 SP6 GUSBP11 RASGRP1 SNORD25 OGG1 CFAP68 ZBED3 MIR573 POLR3E NICN1 THEM6 EFNB1 FOXN3 DSCC1 GAPDHS KAT8 DIDO1
SUGT1P3 LOC646214 SNORD49A SNU13 LOC390937 LOC100652972 C22orf39 PRORSD1P WRN LRRC34 RPL14 H1-10 TBX21 PNLDC1 RBM5 TNFRSF14 WIPF1 FKBP8 ZNF77 SNRPD1 TRIM41 MIR2277 SNHG21 SNORD88C RBM14
PLEKHM1P1 ABCD4 NLGN3 TMEM150A PGAM1 SNORA70 ZNF814 ELF1 RPS23 CALHM2 R3HCC1 METRNL MAPKAPK5-AS1 LOC100287049 ARMCX5 SNORA6 FAAHP1 ABR RFK ASMTL MDM4 ARHGAP19 HOXA5 EIF3F SLC11A1
TSTD3P ZNF442 CRTC1 FBXO43 RASAL2 ATP6V1G2-DDX39B TBC1D14 DRD4 TLR1 MYO7A TRIM78P NR1I3 RPP25L ADAT3 LINC01126 DNAJC3-DT GABPB1 CPAP NDUFB8 RPS19 CACNB4 NKAPP1 GALT PROCA1 LOC391322
SCARNA16 SNORD19 FAM241A NCDN CD27 SNORD18A LOC646471 LOC389247 PLEKHG3 UBL7-DT FAHD2A NADSYN1 WNT3 MAN1B1-DT RASSF2 ZNF436-AS1 MIR210HG MOB3A TNK2 RABGGTA ERF HVCN1 GIT2 U2AF1 ADAM1A
NIN PNPLA2 DNAJB7 UPF2 POLR1HASP SYT15 POU2F2 DCHS1 IL17RA CEL PCBP1 IMPDH2 KAT6B PTPRM C10orf95-AS1 ZNF76 RPLP2 PPM1N FBXO24 ZBTB44 RAI1 TRAPPC9 SNRNP70 WDFY2 HDAC10
MIR3615 TNFRSF1A ZNF267 PLEKHO1 YDJC C15orf61 OGT MTR TRIM5 DDX39B TSLIG3B IBA57 MKNK1 CDCP2 HERC2P2 LINC00471 MSH4 TOR4A GUSBP2 MIR4685 SLC10A7 CAMK2G HMG20A AHDC1 ZFR2
PPP1R27 METTL3 MIR4691 STAU2 FAM216A MIR630 LOC644961 SNORD102 HLA-DMA CATSPERD PPP1R3E TSSK4 KHDC1

Low expression (137):
B4GALT2, RRAGA, KDELR2, SMIM14, YKT6, ADNP, SUN1, TTPAL, RABGEF1, TAX1BP1, SBDS, ZNF485, MALT1, SMIM15, SPATA2, VPS50, TMEM248, STX1A, KLHL27, RHBDD2, USP15, AAGAB, OSER1, OSCP1, FAM220A,
LINC00674, BUD23, ANKIB1, SGSH, PDIA4, SSC4D, DMPK, NPHP1, OTUD7B, TMEM185B, NDFIP2, CROT, BUD31, BOLA1, KIF3B, LYSMD4, TULP4, PSMC2, B3GALNT2, MTERF2, PLEKHG5, TSPO, OSBPL11, DMWD, C1orf53,
LIN7C, UBE3C, LMTK2, TBL2, H6PD, PPP4R1L, EVI5, PHTF2, STAU1, SLC36A1, AMN1, ODAD3, CRCP, RAB23, CTTN, PBK, FAM3C, ASB1, SLC26A11, PSMD5, SGPL1, BBS4, STK4-DT, DNAJB5, PTPN21,
AP1S1, RGMB, DLGAP4, DPM1, MCUB, EIF2AK1, HUS1, PNPLA8, ZNF184, DDX27, MLXIPL, TMEM243, ZNF205-AS1, NFE2L2, PURB, SLC41A2, TMEM8B, PTCD1, CYTH3, SNX11, NBPF15, MPZL1, LGR4, MLH3, ITSN1,
TUFT1, DGKH, ZKSCAN5, SNX13, ARPC1A, CYP51A1, B4GALT4, SBDSP1, P4HA2, SIX4, SNTB2, FBXL18, TMEM14A, PDZD11, GRHL1, ATP8B5P, GCC1, ZBTB41, CHLSN, AIFM2, CAMSAP2, ALDH3A2, SYDE2, PANX2, TLDC2,
MKRN1, TRIM3, CCDC24, MATCAP2, GTF2IRD1P1, USP28, GPR62, RHEB, PLCXD2, THAP5, NIPA1, ZP3
